# regulation of programmed cell death (GO:0043067)

Organism: Rattus norvegicus
Source: miEAA, GO Annotations indirect mature

microRNAs (5):
rno-miR-34a-5p, rno-miR-30e-5p, rno-miR-15b-5p, rno-miR-1-3p, rno-miR-16-5p
